# negative regulation of neurogenesis

Organism: Mus musculus
Source: miEAA, miRPathDB GO Biological process mature

microRNAs (10):
mmu-miR-135a-5p, mmu-miR-135b-5p, mmu-miR-23a-3p, mmu-miR-23b-3p, mmu-miR-3058-5p, mmu-miR-449b, mmu-miR-449c-5p, mmu-miR-511-5p, mmu-miR-532-5p, mmu-miR-582-5p
